PMC7500592-pone.0239551.s001.xlsx-L24 up-DEG L24 Up-Regulated
Homo sapiens, Enrichr library Rummagene signatures

Study: PMC7500592
Set type: gene sets mined from supplementary tables of open-access papers
Resource: https://rummagene.com/

Labelled up (318):
ABCA5, ABI3BP, ABRAXAS1, ABTB1, ACSL1, ADAMTS5, ADARB1, ADGRA3, ADHFE1, ADM, ADPRM, AHI1, AKAP3, AMACR, AMPH, AP3B2, APBB3, ARHGAP20, ARL4C, ASB6, ATG14, ATP10D, ATP8A1, B3GALT1, BAG1,
BCL2L11, BEX1, BEX2, BMP6, C3, CADM2, CADPS2, CALCOCO1, CAMLG, CASTOR2, CASTOR3P, CBLB, CCDC126, CCDC169-SOHLH2, CCL20, CCNG2, CDK19, CEBPB, CERT1, CHI3L1, CHMP1B, CITED2, CLBA1, CLCN7, CLTRN,
CLVS2, CNNM2, CNNM3, CNNM4, COQ8A, CORO1B, CPEB2, CREBRF, CRHBP, CSGALNACT2, CTNS, CYB5D2, CYP1B1, CYP2U1, CYRIA, CYTH1, CYTH3, DAAM1, DCXR, DGAT1, DGCR2, DNAI4, DNAI7, DNAJB2, DOCK4,
DOCK9, DPY19L3, DRC3, DSEL, DUSP10, DUSP4, EBF1, EFCAB12, EID3, ENTPD5, EPHA4, EPM2A, ERMAP, EVC, EVI5, EYA4, EZH1, FAM117B, FAM13B, FAM161B, FAN1, FASN, FBXO32, FCHO2, FNIP1,
FNIP2, FOS, FOSB, FOXN3, FOXO1, FOXRED2, FZD7, GAB2, GAB4, GABARAPL1, GABARAPL3, GAREM1, GATM, GCLC, GCNT4, GDF9, GDNF, GLCCI1, GLCE, GLI3, GLUL, GNAI1, GNAL, GNPTAB, GPCPD1,
GPR137B, GPR155, GPR158, GRAMD4, GRIK2, H1-0, H1-10, HBP1, HDAC5, HEATR5A, HEY2, HINFP, ID2, IFITM10, IGBP1, IGBP1C, IGF1R, IL36B, INSYN2A, IQUB, IRS2, JAK2, JMY, JUNB, KANSL1L,
KCNJ2, KDM1B, KDM7A, KLHDC1, KLHL21, KLHL24, LDLR, LEPR, LEPROT, LIN7A, LPCAT2, LSS, LYSET, LYST, MAFB, MAFK, MAP3K8, MAPK8IP3, MAPKAPK2, MCF2L, MCOLN1, MEIG1, METTL25, MMP1, MMP14,
MMP15, MMP3, MXD4, MXI1, MYO1D, NBEAL2, NDST2, NEK9, NEU1, NOA1, NPC1, NR3C2, NR4A2, NR4A3, OMA1, OPHN1, OTUD1, PCDH18, PCMTD2, PDE4D, PDK4, PDZRN3, PEG10, PELI2, PEPD,
PFKFB2, PIM3, PLD1, PLEKHH1, PLEKHM1, PLPP3, PNMA1, PNRC1, PPIL6, PPM1L, PPP1R36, PRKAR2B, PTGES, PTGS2, QTMAN, RB1CC1, RCBTB2, RETREG2, RETSAT, RHCE, RHD, RHOB, ROPN1L, RPS6KA5, RRAD,
RSPH3, RSPH4A, RSPO3, RSRP1, SAT1, SAT2, SC5D, SEMA6A, SEMA6C, SERPINI1, SESN3, SFI1, SGK1, SH3PXD2B, SIK1, SIK2, SIPA1L2, SKI, SLC12A6, SLC16A6, SLC19A2, SLC25A45, SLC2A13, SLC35E2A, SLC35E2B,
SLC7A8, SLIT2, SMAD6, SMOC1, SMOX, SMPD3, SNX30, SNX9, SOD2, SOHLH2, SPATA7, SPSB1, SPSB3, SQSTM1, STARD9, STAT2, STRIP2, STX3, SYN1, SYT14, TARS3, TBC1D14, TBC1D2, TBC1D7, TBX3,
TESK2, TGFBR3, THEMIS2, THG1L, TLE1, TMEM150A, TMEM50B, TMOD1, TNFAIP3, TNFRSF1B, TNKS, TOB1, TOM1, TOP1MT, TOR1AIP1, TP53INP1, TPRA1, TRIB1, TRIM66, TRMO, TRPV1, TSHZ2, TSPAN12, TTC17, TTLL1,
TUSC3, TXNDC16, UBL3, UGCG, VASN, VXN, WDR19, WDR31, WHRN, WTAP, YPEL1, YPEL2, YPEL3, ZBTB44, ZCCHC14, ZFYVE1, ZMAT1, ZNF521
